dephosphorylation
Mus musculus, Gene Ontology annotations

The process of removing one or more phosphoric (ester or anhydride) residues from a molecule.

Identifier: GO:0016311
Parent terms: is a phosphate-containing compound metabolic process
Child terms with annotated genes: protein dephosphorylation (93); phosphoanandamide dephosphorylation (1); phospholipid dephosphorylation (44)
Aspect: biological process
Evidence codes: IDA direct assay; ISO sequence orthology; ISS sequence or structural similarity

Genes annotated directly (8):
- Akp3 (alkaline phosphatase 3, intestine, not Mn requiring): involved in, ISS
- Ppp3ca (protein phosphatase 3, catalytic subunit, alpha isoform): acts upstream of or within, IDA PMID:12574411; IDA PMID:16024798
- Pdxp (pyridoxal (pyridoxine, vitamin B6) phosphatase): involved in, IDA PMID:24338687; IDA PMID:25783190; ISO
- Ptprc (protein tyrosine phosphatase receptor type C): involved in, IDA PMID:11201744
- Acp5 (acid phosphatase 5, tartrate resistant): acts upstream of or within, IDA PMID:9308894
- Dusp8 (dual specificity phosphatase 8): involved in, IDA PMID:7561881
- Ptprb (protein tyrosine phosphatase receptor type B): involved in, IDA PMID:10557082; IDA PMID:12234928; ISO
- Mtmr2 (myotubularin related protein 2): acts upstream of or within, IDA PMID:16399794

Genes annotated directly: involved in, ISO (17):
- Acp3 (acid phosphatase 3)
- Bglap (bone gamma carboxyglutamate protein)
- Bglap2 (bone gamma-carboxyglutamate protein 2)
- Bglap3 (bone gamma-carboxyglutamate protein 3)
- Dusp10 (dual specificity phosphatase 10)
- Dusp12 (dual specificity phosphatase 12)
- Dusp13b (dual specificity phosphatase 13B)
- Dusp15 (dual specificity phosphatase-like 15)
- Dusp16 (dual specificity phosphatase 16)
- Dusp18 (dual specificity phosphatase 18)
- Dusp3 (dual specificity phosphatase 3 (vaccinia virus phosphatase VH1-related))
- Dusp5 (dual specificity phosphatase 5)
- Epm2a (epilepsy, progressive myoclonic epilepsy, type 2 gene alpha)
- Nt5c (5',3'-nucleotidase, cytosolic)
- Ppp4c (protein phosphatase 4, catalytic subunit)
- Ptpn1 (protein tyrosine phosphatase, non-receptor type 1)
- Thtpa (thiamine triphosphatase)

Genes annotated directly: involved in, ISS; ISO (4):
- Dusp23 (dual specificity phosphatase 23)
- Dusp28 (dual specificity phosphatase 28)
- Dusp4 (dual specificity phosphatase 4)
- Ephx2 (epoxide hydrolase 2, cytoplasmic)

Further genes annotated to more specific terms (122):
- Ptprz1 (protein tyrosine phosphatase receptor type Z, polypeptide 1)
- Sgpp1 (sphingosine-1-phosphate phosphatase 1)
- Sgpp2 (sphingosine-1-phosphate phosphatase 2)
- Ptprj (protein tyrosine phosphatase receptor type J)
- Ppp1r12a (protein phosphatase 1, regulatory subunit 12A)
- Ppm1g (protein phosphatase 1G (formerly 2C), magnesium-dependent, gamma isoform)
- Ctdsp1 (CTD small phosphatase 1)
- Eya2 (EYA transcriptional coactivator and phosphatase 2)
- Plpp2 (phospholipid phosphatase 2)
- Ssh1 (slingshot protein phosphatase 1)
- Ptpn12 (protein tyrosine phosphatase, non-receptor type 12)
- Ssh2 (slingshot protein phosphatase 2)
- Inpp5f (inositol polyphosphate-5-phosphatase F)
- Inppl1 (inositol polyphosphate phosphatase-like 1)
- Pten (phosphatase and tensin homolog)
- Ppp2r1a (protein phosphatase 2, regulatory subunit A, alpha)
- Ptpn7 (protein tyrosine phosphatase, non-receptor type 7)
- Fbxw11 (F-box and WD-40 domain protein 11)
- Dusp19 (dual specificity phosphatase 19)
- Fig4 (FIG4 phosphoinositide 5-phosphatase)
- Sacm1l (SAC1 suppressor of actin mutations 1-like (yeast))
- Ctdp1 (CTD phosphatase subunit 1)
- Plppr5 (phospholipid phosphatase related 5)
- Dusp7 (dual specificity phosphatase 7)
- Inpp1 (inositol polyphosphate-1-phosphatase)
- Dusp6 (dual specificity phosphatase 6)
- Ctdsp2 (CTD small phosphatase 2)
- Ocrl (OCRL, inositol polyphosphate-5-phosphatase)
- Inpp5e (inositol polyphosphate-5-phosphatase E)
- Ptprk (protein tyrosine phosphatase receptor type K)
- Ppp3cc (protein phosphatase 3, catalytic subunit, gamma isoform)
- Ptpn11 (protein tyrosine phosphatase, non-receptor type 11)
- Inpp4b (inositol polyphosphate-4-phosphatase, type II)
- Ppp4r3b (protein phosphatase 4 regulatory subunit 3B)
- Ctdnep1 (CTD nuclear envelope phosphatase 1)
- Mtmr9 (myotubularin related protein 9)
- Ppm1f (protein phosphatase 1F (PP2C domain containing))
- Ppp6c (protein phosphatase 6, catalytic subunit)
- Pip4p1 (phosphatidylinositol-4,5-bisphosphate 4-phosphatase 1)
- Eya3 (EYA transcriptional coactivator and phosphatase 3)
- Mtmr3 (myotubularin related protein 3)
- Timm50 (translocase of inner mitochondrial membrane 50)
- Nceh1 (neutral cholesterol ester hydrolase 1)
- Plpp5 (phospholipid phosphatase 5)
- Ppp2r3d (protein phosphatase 2 (formerly 2A), regulatory subunit B'', delta)
- Inpp5d (inositol polyphosphate-5-phosphatase D)
- Ppp5c (protein phosphatase 5, catalytic subunit)
- Stk11 (serine/threonine kinase 11)
- Ppm1d (protein phosphatase 1D magnesium-dependent, delta isoform)
- Impa2 (inositol monophosphatase 2)
- Ppm1m (protein phosphatase 1M)
- Ubash3b (ubiquitin associated and SH3 domain containing, B)
- Ppp2cb (protein phosphatase 2 (formerly 2A), catalytic subunit, beta isoform)
- Phlpp2 (PH domain and leucine rich repeat protein phosphatase 2)
- Plppr1 (phospholipid phosphatase related 1)
- Acp4 (acid phosphatase 4)
- Plpp4 (phospholipid phosphatase 4)
- Sdhaf2 (succinate dehydrogenase complex assembly factor 2)
- Ppm1e (protein phosphatase 1E (PP2C domain containing))
- Bpnt2 (3'(2'), 5'-bisphosphate nucleotidase 2)
- Ptpn13 (protein tyrosine phosphatase, non-receptor type 13)
- Ppp2r2a (protein phosphatase 2, regulatory subunit B, alpha)
- Ppp1ca (protein phosphatase 1 catalytic subunit alpha)
- Plpp6 (phospholipid phosphatase 6)
- Ppm1a (protein phosphatase 1A, magnesium dependent, alpha isoform)
- Mtmr6 (myotubularin related protein 6)
- Plpp3 (phospholipid phosphatase 3)
- Impa1 (inositol (myo)-1(or 4)-monophosphatase 1)
- Dusp29 (dual specificity phosphatase 29)
- Phlpp1 (PH domain and leucine rich repeat protein phosphatase 1)
- Fam220a (family with sequence similarity 220, member A)
- Inpp5j (inositol polyphosphate 5-phosphatase J)
- Inpp5a (inositol polyphosphate-5-phosphatase A)
- Ctdspl2 (CTD small phosphatase like 2)
- Cttnbp2nl (CTTNBP2 N-terminal like)
- Pdp1 (pyruvate dehydrogenase phosphatase catalytic subunit 1)
- Il3 (interleukin 3)
- Plppr4 (phospholipid phosphatase related 4)
- Inpp5k (inositol polyphosphate 5-phosphatase K)
- Bpnt1 (3'(2'), 5'-bisphosphate nucleotidase 1)
- Mprip (myosin phosphatase Rho interacting protein)
- Ptpru (protein tyrosine phosphatase receptor type U)
- Ppp1cb (protein phosphatase 1 catalytic subunit beta)
- Plppr2 (phospholipid phosphatase related 2)
- Ptprf (protein tyrosine phosphatase receptor type F)
- Pip4p2 (phosphatidylinositol-4,5-bisphosphate 4-phosphatase 2)
- Ppp2ca (protein phosphatase 2 (formerly 2A), catalytic subunit, alpha isoform)
- Pdp2 (pyruvate dehydrogenase phosphatase catalytic subunit 2)
- Ptpn2 (protein tyrosine phosphatase, non-receptor type 2)
- Mtmr1 (myotubularin related protein 1)
- Tns2 (tensin 2)
- Ppp3r1 (protein phosphatase 3, regulatory subunit B, alpha isoform (calcineurin B, type I))
- Ptpn5 (protein tyrosine phosphatase, non-receptor type 5)
- Ilkap (integrin-linked kinase-associated serine/threonine phosphatase 2C)
- Synj2 (synaptojanin 2)
- Bcl2 (B cell leukemia/lymphoma 2)
- Mtmr4 (myotubularin related protein 4)
- Ppp3cb (protein phosphatase 3, catalytic subunit, beta isoform)
- Eya1 (EYA transcriptional coactivator and phosphatase 1)
- Ptpn6 (protein tyrosine phosphatase, non-receptor type 6)
- Dusp1 (dual specificity phosphatase 1)
- Ppp1cc (protein phosphatase 1 catalytic subunit gamma)
- Mtmr7 (myotubularin related protein 7)
- Synj1 (synaptojanin 1)
- Dusp2 (dual specificity phosphatase 2)
- Ppm1b (protein phosphatase 1B, magnesium dependent, beta isoform)
- Plpp1 (phospholipid phosphatase 1)
- Ptprt (protein tyrosine phosphatase receptor type T)
- Dusp11 (dual specificity phosphatase 11 (RNA/RNP complex 1-interacting))
- Btrc (beta-transducin repeat containing protein)
- Plppr3 (phospholipid phosphatase related 3)
- Dusp26 (dual specificity phosphatase 26)
- Ptpn9 (protein tyrosine phosphatase, non-receptor type 9)
- Ptprr (protein tyrosine phosphatase receptor type R)
- Ppp4r3a (protein phosphatase 4 regulatory subunit 3A)
- Cdc14b (CDC14 cell division cycle 14B)
- Ptpn22 (protein tyrosine phosphatase, non-receptor type 22 (lymphoid))
- Mtm1 (X-linked myotubular myopathy gene 1)
- Dusp21 (dual specificity phosphatase 21)
- Ptprs (protein tyrosine phosphatase receptor type S)
- Inpp5b (inositol polyphosphate-5-phosphatase B)
- Ppm1j (protein phosphatase 1J)
